Compound: WAY-311271
Species: Homo sapiens
Database: Probes & Drugs

Targets (7):
- CASP1 (caspase 1): biochemical pActivity 4.9
- ALDH1A1 (aldehyde dehydrogenase 1 family member A1): biochemical pActivity 4.45
- HPGD (15-hydroxyprostaglandin dehydrogenase): biochemical pActivity 4.55
- AMPC: biochemical pActivity 4.35
- CASP7 (caspase 7): biochemical pActivity 5.0
- HSD17B10 (hydroxysteroid 17-beta dehydrogenase 10): biochemical pActivity 4.7
- KDM4E (lysine demethylase 4E): biochemical pActivity 4.6
